Phenotype: abnormal fourth pharyngeal arch morphology
Species: Mus musculus
Database: Mouse Genome Informatics, Mammalian Phenotype annotations of single-gene genotypes
Description: any structural anomaly of the fourth arch which contributes to development of the cartilage of the larynx, laryngeal, pharyngeal, and soft palate muscles, superior parathyroid gland, and C-cells of the thymus
Identifier: MP:0006340
Synonyms: abnormal fourth branchial arch morphology
Parent terms: is a abnormal pharyngeal arch morphology
Child terms with annotated genes: abnormal fourth pharyngeal arch artery morphology (19); absent fourth pharyngeal arch (5); small fourth pharyngeal arch (2)

Genes whose perturbation gives this phenotype (4):
- Hoxa3 (homeobox A3): Hoxa3<tm1Mrc>/Hoxa3<tm1Mrc> PMID:1673020
- Rdh10 (retinol dehydrogenase 10 (all-trans)): Rdh10<trex>/Rdh10<trex> PMID:22319578
- Ripply3 (ripply transcriptional repressor 3): Ripply3<tm1Sjt>/Ripply3<tm1Sjt> PMID:21177346
- Tbx1 (T-box 1): Tbx1<tm1Pa>/Tbx1<tm1Pa> PMID:11242110; Tbx1<tm1Bem>/Tbx1<+> PMID:21177346; Tbx1<tm1Bld>/Tbx1<tm1Bld> PMID:12858556; 1 more

Further genes annotated to more specific terms (22):
- Kdr (kinase insert domain protein receptor)
- Del(16Es2el-Sept5)3Bld
- Kat6a (K(lysine) acetyltransferase 6A)
- Foxc1 (forkhead box C1)
- Pax9 (paired box 9)
- Ltbp1 (latent transforming growth factor beta binding protein 1)
- Del(16T10-Hira)4Bld
- Gbx2 (gastrulation brain homeobox 2)
- Nrp1 (neuropilin 1)
- Plxnd1 (plexin D1)
- Aldh1a2 (aldehyde dehydrogenase family 1, subfamily A2)
- Foxc2 (forkhead box C2)
- Ece1 (endothelin converting enzyme 1)
- Ptch1 (patched 1)
- pal
- Chd7 (chromodomain helicase DNA binding protein 7)
- Mrtfb (myocardin related transcription factor B)
- Ednra (endothelin receptor type A)
- Baz1b (bromodomain adjacent to zinc finger domain, 1B)
- Smad7 (SMAD family member 7)
- Vegfa (vascular endothelial growth factor A)
- Edn1 (endothelin 1)
